resistance to chemicals: normal (spermine)
Saccharomyces cerevisiae S288C, Saccharomyces Genome Database phenotype annotations

Parent terms: is a resistance to chemicals: normal

Genes whose perturbation gives this phenotype (1):
- TPO1 (polyamine transporter TPO1): overexpression, classical genetics PMID:15637075
